Organism: Saccharomyces cerevisiae S288C
Source: Gene Ontology annotations
Aspect: biological process
Evidence codes: IMP mutant phenotype; NAS non-traceable author statement

Genes annotated directly (2):
- UBP3 (mRNA-binding ubiquitin-specific protease UBP3): involved in, NAS PMID:14593109
- BRE5 (Bre5p): involved in, IMP PMID:14593109; NAS PMID:14593109

Complexes and other annotated entities (1):
- UBP3-BRE5 ubiquitin hydrolase complex: involved in, NAS PMID:14593109

GO term: regulation of retrograde vesicle-mediated transport, Golgi to ER
Any process that modulates the frequency, rate or extent of retrograde vesicle-mediated transport, Golgi to ER.
Identifier: GO:2000156
Synonyms: regulation of cis-Golgi to rough endoplasmic reticulum transport; regulation of cis-Golgi to rough endoplasmic reticulum vesicle-mediated transport; regulation of cis-Golgi to rough ER transport; regulation of cis-Golgi to rough ER vesicle-mediated transport; regulation of retrograde (Golgi to ER) transport; regulation of retrograde transport, Golgi to endoplasmic reticulum
Parent terms: is a regulation of vesicle-mediated transport
Regulates: regulates retrograde vesicle-mediated transport, Golgi to endoplasmic reticulum
